GO term: negative regulation of sodium ion transmembrane transport
Species: Homo sapiens
Database: Gene Ontology annotations
Description: Any process that stops, prevents or reduces the frequency, rate or extent of sodium ion transmembrane transport.
Identifier: GO:1902306
Synonyms: down regulation of sodium ion membrane transport; down regulation of sodium ion transmembrane transport; down-regulation of sodium ion membrane transport; down-regulation of sodium ion transmembrane transport; downregulation of sodium ion membrane transport; downregulation of sodium ion transmembrane transport
Parent terms: is a negative regulation of sodium ion transport; is a regulation of sodium ion transmembrane transport; is a negative regulation of cation transmembrane transport
Regulates: negatively regulates sodium ion transmembrane transport
Child terms with annotated genes: negative regulation of sodium ion import across plasma membrane (4)
Aspect: biological process
Evidence codes: IDA direct assay; IMP mutant phenotype; TAS traceable author statement

Genes annotated directly (8):
- AGT (angiotensinogen): involved in, TAS (occurs in heart) PMID:19193863
- CAMK2D (calcium/calmodulin dependent protein kinase II delta): involved in, IDA PMID:22514276
- MIR192 (microRNA 192): acts upstream of, IDA PMID:26209011
- STK39 (serine/threonine kinase 39): involved in, IDA PMID:25531585
- PRKCE (protein kinase C epsilon): involved in, TAS PMID:19193863
- COMMD1 (copper metabolism domain containing 1): involved in, IDA PMID:14645214; IMP PMID:20237237
- NEDD4L (NEDD4 like E3 ubiquitin protein ligase): involved in, IDA PMID:15217910
- OSR1 (odd-skipped related transcription factor 1): involved in, IDA PMID:25531585

Further genes annotated to more specific terms (3):
- PCSK9 (proprotein convertase subtilisin/kexin type 9)
- MIR24-1 (microRNA 24-1)
- MIR448 (microRNA 448)
